HES2 (hes family bHLH transcription factor 2)
Homo sapiens, ChEA3 tissue library, liver

Content: genes co-expressed with the factor in samples of this tissue

Co-expressed genes (300):
KLK1 S100A16 REG4 C19orf33 PSAPL1 HMGN2P17 DEGS2 AL928654.7 TFF1 AC069542.1 TMEM253 RPL29P7 CLDN2 ZG16B CCK SPINK4 RP11-208P4.1 EEF1B2P4 JPT1 TLDC2 MYO1A PRR7 ADAM15 MYH13 ACTL8
CTB-102L5.4 CALM2 ERN2 NPM1P6 TSPAN8 GGT4P RPL7P36 PRUNE1P1 SHC1P2 AC018738.2 MSMB ATP5F1B AC073264.10 CACYBPP2 ALG1 LY6D NACA3P BIK CRIP1 GAPDHP61 SFR1 RP11-234B24.6 TSPO RPS6P25 MISP
RP11-692N5.2 PON2 CALB2 AP1S3 EEF1GP1 SULT1A4 GAPDHP2 BTNL8 TBC1D21 PABPC3 RP11-681N23.1 ELL3 RP11-778D9.4 RP11-420H19.3 FAM86JP ZDHHC8BP ALDOAP2 CCDC74BP1 GMDS MTCO1P14 GAPDHP65 RP11-372E1.1 TRIM7 UBA52P6 RPL24P2
PPP1R14D GAPDHP1 LAIR2 BAIAP2L2 NACA4P CTD-2073O6.1 TECR GAPDHP21 MSL3B AC011933.2 TECRP1 TESC AGR2 RASA4DP RPS6P20 MLST8 S100A4 RP11-408P14.1 RP11-575C1.1 RP11-356M20.1 RP11-122G18.7 CALML4 NHERF4 TLL2 CMB9-22P13.1
ACTBP9 RPL37P15 RPL5P8 RP11-415K20.1 LA16C-3G11.7 EIF4A1P4 POMZP3 GAPDHP38 RP11-889L3.4 POLR3K GAPDHP68 ACTG1P19 ARHGEF39 RPL13AP20 CTC-512J14.7 RP11-159J3.1 CYSTM1 BCL2L15 RP11-48B14.1 ALG1L8P E2F3P2 RPL3P7 ERLN AL353898.1 GAPDHP72
ACTG1P11 ACTG1P2 RNF135 ACTBP2 GAPDHP69 HSPD1P6 RP11-807H22.5 RP11-435I10.4 FAM86C2P CFL1P4 ANKRD19P C3orf49 AL354828.1 UBBP4 ACTBP11 GAPDHP40 GDF9 SLC39A4 MST1R AC012512.1 CIAO2AP2 EFNA4 MYL6P5 GAPDHP63 TMEM147
SLC2A6 MYT1L AC002075.4 LGALS4 ACTG1P1 MGC2752 AC009967.3 RPL8P2 BIN3 CTSE CD58 CTC-260F20.3 SLC25A5P1 AL360294.1 ATP5F1EP2 UQCRFS1P1 C14orf39 RASA4CP TNFRSF11A RP11-339B9.1 CTB-52I2.4 PRELID1P1 ALG1L1P RP11-706O15.8 BANF1P3
SENP3-EIF4A1 GAPDHP60 SYNGR2 GGN PTK6 RNPEP CLTB GFUS WFDC8 MAP1LC3C RP11-959F10.5 VASH2 GAPDHP44 ITGB4 RP11-371A22.1 ATP5MC3 ABITRAM RPL23AP84 SNAPIN CTD-2375G15.1 ZNF488 REEP4 NME7 RP11-324J13.1 MPV17
PABPC1P3 APRT TMEM52 MTFMT CIMIP2A ONECUT3 AL354828.2 RPL21P12 ZNF90P3 GOT2P2 RP5-859M6.1 RP11-665C16.9 TSLIG3C DKK4 PGC TFF2 TSPAN15 RP11-30K9.1 AGR3 MANSC1 RP11-106M7.4 ACTG1P20 PEDS1-UBE2V1 POTEKP CCR6
AC016142.1 AC104981.1 AL133335.1 FAM3D MALL NUDT16L1 LSM4 GAPDHP64 P2RX5-TAX1BP3 EEF1GP3 RP11-183G22.1 RP11-302B13.5 CLBA1 ACTG1P15 AC110926.4 RNF222 RP13-198D9.4 RPSAP53 CST3 CIAPIN1 RPL21P40 ISG20 RP11-16L9.1 CTD-2132N18.3 YWHAZP6
RP11-6K23.1 ELOVL1 KRT8P45 ACTG1P12 GDE1 RASA4B CANT1 RPSAP18 PLGRKT RPL7P56 SLC52A3 HIGD2A HSPD1P18 RP11-566K19.12 BPNT1 PHKG1 KRT8 KRT18P52 USP21 C1QBP URGCP-MRPS24 RP11-192C21.1 ZNF706 RPL36A-HNRNPH2 VILL
FUT2 TSPAN3 PGK1P2 LPAR5 TTLL10 SYT8 EIF4A1P10 PDSS1 PRELID3B S100A6 PHLDA2 HMGB1P39 HLA-H RP3-445O10.1 INAVA HLA-K MED18 RUNDC1 CCT6P2 RP11-745A24.2 SCO2 ZNF556 PRELID1 ZIM3 CDC42EP2
